# regulation of autophagy

Organism: Saccharomyces cerevisiae S288C
Source: Gene Ontology annotations
Aspect: biological process
Evidence codes: IBA biological aspect of ancestor; IMP mutant phenotype; NAS non-traceable author statement

Any process that modulates the frequency, rate or extent of autophagy. Autophagy is the process in which cells digest parts of their own cytoplasm.

Genes annotated directly (10):
- FAR11 (Far11p): involved in, NAS PMID:38452140
- FAR8 (Far8p): involved in, NAS PMID:38452140
- FAR3 (Far3p): involved in, NAS PMID:38452140
- ATG1 (serine/threonine protein kinase ATG1): involved in, IBA
- FAR10 (Far10p): involved in, NAS PMID:38452140
- VPS64 (Vps64p): involved in, NAS PMID:38452140
- FAR7 (Far7p): involved in, NAS PMID:38452140
- KOG1 (ubiquitin-binding TORC1 subunit KOG1): involved in, IBA
- PPM1 (leucine carboxy methyltransferase): involved in, IMP PMID:23870128
- PPG1 (putative serine/threonine-protein kinase PPG1): involved in, NAS PMID:38452140

Complexes and other annotated entities (1):
- PPG1-FAR complex: involved in, NAS PMID:38452140

Further genes annotated to more specific terms (65):
- AIM25 (Aim25p)
- ATG11 (autophagy protein ATG11)
- ATG13 (serine/threonine protein kinase regulatory subunit ATG13)
- ATG17 (protein kinase regulatory subunit ATG17)
- ATG23 (Atg23p)
- ATG8 (ubiquitin-like protein ATG8)
- BRE5 (Bre5p)
- CCL1 (TFIIH complex kinase subunit CCL1)
- CDC14 (phosphoprotein phosphatase CDC14)
- CDC55 (protein phosphatase 2A regulatory subunit CDC55)
- CHO1 (CDP-diacylglycerol-serine O-phosphatidyltransferase)
- CLG1 (Clg1p)
- CTR9 (Ctr9p)
- EPL1 (Epl1p)
- ESA1 (NuA4 histone acetyltransferase complex catalytic subunit ESA1)
- GTR1 (Rag GTPase GTR1)
- GTR2 (Gtr2p)
- HOG1 (mitogen-activated protein kinase HOG1)
- IML1 (GTPase-activating protein IML1)
- IPT1 (inositolphosphotransferase)
- KIN28 (TFIIH complex serine/threonine-protein kinase subunit KIN28)
- KSP1 (putative serine/threonine protein kinase KSP1)
- NPR2 (nitrogen permease regulating protein NPR2)
- NPR3 (Npr3p)
- PAF1 (Paf1p)
- PBP1 (Pbp1p)
- PBS2 (mitogen-activated protein kinase kinase PBS2)
- PCL1 (Pcl1p)
- PCL5 (Pcl5p)
- PHO80 (Pho80p)
- PHO85 (cyclin-dependent serine/threonine-protein kinase PHO85)
- PIK1 (1-phosphatidylinositol 4-kinase)
- PKP1 (protein kinase PKP1)
- PKP2 (protein kinase PKP2)
- PPH21 (phosphoprotein phosphatase 2A catalytic subunit PPH21)
- PPH22 (phosphoprotein phosphatase 2A catalytic subunit PPH22)
- PTC2 (type 2C protein phosphatase PTC2)
- PTC3 (type 2C protein phosphatase PTC3)
- PTC6 (type 2C protein phosphatase PTC6)
- RGD1 (GTPase-activating protein RGD1)
- RIM15 (protein kinase RIM15)
- RPD3 (histone deacetylase RPD3)
- RPH1 (Rph1p)
- RTC1 (Rtc1p)
- RTS1 (protein phosphatase 2A regulatory subunit RTS1)
- SIC1 (cyclin-dependent protein serine/threonine kinase inhibiting protein SIC1)
- SKN1 (beta-glucan synthesis-associated protein SKN1)
- SNF1 (AMP-activated serine/threonine-protein kinase catalytic subunit SNF1)
- SPT10 (Spt10p)
- SPT4 (transcription elongation factor SPT4)
- SPT5 (transcription elongation factor SPT5)
- TAG1 (Tag1p)
- TMA19 (Tma19p)
- TOR1 (phosphatidylinositol kinase-related protein kinase TOR1)
- TOR2 (phosphatidylinositol kinase-related protein kinase TOR2)
- TPK1 (cAMP-dependent protein kinase catalytic subunit TPK1)
- TPS2 (trehalose-phosphatase TPS2)
- TRS33 (Trs33p)
- UBP3 (mRNA-binding ubiquitin-specific protease UBP3)
- UPF3 (Upf3p)
- VPS51 (Vps51p)
- VPS52 (Vps52p)
- WHI5 (transcriptional repressor WHI5)
- XRN1 (chromatin-binding exonuclease XRN1)
- YVH1 (tyrosine protein phosphatase YVH1)

Identifier: GO:0010506
Parent terms: is a regulation of catabolic process
Regulates: regulates autophagy
Child terms with annotated genes: negative regulation of autophagy (24); positive regulation of autophagy (37); regulation of macroautophagy (45); regulation of microlipophagy (1); regulation of autophagy of mitochondrion (10)
